Organism: Mus musculus
Source: TFLink, small- and large-scale evidence (part 1 of 3)

Targets (8198):
1500011B03Rik, 1600014C23Rik, 1700001O22Rik, 1700003F12Rik, 1700008P02Rik, 1700020N01Rik, 1700064H15Rik, 1700109H08Rik, 1810009J06Rik, 1810010H24Rik, 1810024B03Rik, 1810062G17Rik, 2010109A12Rik, 2010315B03Rik, 2210016L21Rik, 2210418O10Rik, 2310009B15Rik, 2310033P09Rik, 2310057M21Rik, 2310061I04Rik, 2410002F23Rik, 2510039O18Rik, 2610008E11Rik, 2810408A11Rik, 3110001I22Rik,
3110070M22Rik, 3300002I08Rik, 4833439L19Rik, 4930404H24Rik, 4930408O17Rik, 4930447C04Rik, 4930516K23Rik, 4930519G04Rik, 4930519P11Rik, 4930555F03Rik, 4930558K02Rik, 4931429L15Rik, 4933406P04Rik, 4933407L21Rik, 4933424G06Rik, 4933430I17Rik, 5530401A14Rik, 5730522E02Rik, 6430550D23Rik, 9130213A22Rik, 9430015G10Rik, 9430069I07Rik, 9530068E07Rik, A130057D12Rik, A330017A19Rik,
A730061H03Rik, A730071L15Rik, A930002H24Rik, A930004D18Rik, A930033H14Rik, AA474408, Aaas, Aacs, Aagab, Aak1, Aamdc, Aamp, Aar2, Aars1, Aars2, Aarsd1, Aasdhppt, Aatf, Abca17, Abca2, Abca3, Abca4, Abca7, Abcb10, Abcb4,
Abcb8, Abcb9, Abcc1, Abcc10, Abcc5, Abcd1, Abcd2, Abcd3, Abce1, Abcf2, Abcf3, Abcg1, Abcg2, Abhd10, Abhd11, Abhd12, Abhd13, Abhd17b, Abhd17c, Abhd18, Abhd2, Abhd3, Abhd4, Abhd5, Abi1,
Abi3, Abitram, Abl1, Ablim1, Abr, Abt1, Abtb1, Abtb3, Acaa1a, Acacb, Acad10, Acad11, Acad9, Acadsb, Acat1, Acbd3, Acbd4, Acbd5, Acbd6, Acbd7, Accs, Acd, Ache, Acin1, Ackr4,
Aco1, Aco2, Acot13, Acot4, Acot8, Acox1, Acox2, Acox3, Acp1, Acp2, Acp6, Acsbg1, Acsf2, Acsf3, Acsl6, Acss3, Actb, Actg1, Actl10, Actl6a, Actn4, Actr10, Actr1a, Actr1b, Acvr1,
Acvr1b, Acvr2b, Acy1, Acy3, Acyp1, Adam10, Adam11, Adam15, Adam19, Adam22, Adam33, Adam7, Adamdec1, Adamts1, Adamts10, Adamts17, Adamts8, Adamtsl1, Adamtsl2, Adap2, Adat1, Adat3, Adck2, Adcy7, Adcy9,
Adcyap1, Add3, Adgra1, Adgra2, Adgrg4, Adgrl1, Adgrl2, Adgrl3, Adgrv1, Adh5, Adh6b, Adipor1, Adipor2, Adk, Adnp, Adnp2, Ado, Adprh, Adprm, Adprs, Adra1b, Adra2b, Adrm1, Adsl, Aebp2,
Aff1, Aff4, Afg1l, Afg2a, Afg3l1, Afmid, Aftph, Agap1, Agbl2, Agbl3, Agbl5, Agfg1, Agfg2, Aggf1, Agk, Agl, Ago2, Agpat1, Agpat2, Agpat3, Agps, Agrn, Agrp, Agtpbp1, Agtrap,
Ahctf1, Ahcyl1, Ahcyl2, Ahdc1, Ahi1, Ahnak, Ahnak2, Ahsa1, Ahsa2, AI854703, AI987944, Aicda, Aifm1, Aimp2, Aip, Airim, Ajuba, Ak1, Ak2, Ak5, Ak6, Ak9, Akap1, Akap10, Akap13,
Akap6, Akap7, Akap8, Akap8l, Akip1, Akirin1, Akirin2, Akt2, Akt3, Aktip, Alad, Alas1, Alcam, Aldh16a1, Aldh18a1, Aldh1a3, Aldh3a2, Aldh3b1, Aldh4a1, Aldh5a1, Aldh9a1, Aldoa, Aldoc, Alg11, Alg12,
Alg2, Alg3, Alg5, Alg9, Alkbh1, Alkbh3, Alkbh4, Alkbh5, Alkbh7, Alkbh8, Alox15, Alox5ap, Aloxe3, Alpk1, Als2, Alyref, Alyref2, Amacr, Ambra1, Amd1, Amer2, Amhr2, Amigo1, Amigo2, Ammecr1l,
Amn1, Amotl2, Amph, Amt, Amz2, Anapc1, Anapc10, Anapc11, Anapc13, Anapc15, Anapc16, Anapc2, Anapc4, Anapc5, Anapc7, Ang, Ang4, Angel1, Angel2, Angpt1, Angpt2, Angptl4, Ank1, Ank2, Ank3,
Ankef1, Ankfy1, Ankhd1, Ankib1, Ankle2, Ankmy1, Ankmy2, Ankra2, Ankrd10, Ankrd12, Ankrd13a, Ankrd13b, Ankrd13c, Ankrd13d, Ankrd16, Ankrd17, Ankrd2, Ankrd24, Ankrd26, Ankrd27, Ankrd28, Ankrd33, Ankrd33b, Ankrd37, Ankrd39,
Ankrd40, Ankrd44, Ankrd50, Ankrd9, Anks1b, Ano10, Ano2, Ano6, Anp32a, Anp32e, Antxr2, Anxa10, Anxa2, Anxa3, Anxa5, Ap1ar, Ap1g1, Ap1g2, Ap1m1, Ap1s1, Ap2a1, Ap2b1, Ap2s1, Ap3d1, Ap3m1,
Ap3m2, Ap3s1, Ap4b1, Ap4e1, Ap4m1, Ap5b1, Ap5m1, Ap5s1, Apba1, Apba2, Apbb1, Apbb2, Apbb3, Apc, Apeh, Aph1a, Api5, Apip, Aplf, Aplp2, Apmap, Apod, Apold1, Apoo, Apool,
App, Appl1, Aprt, Aptx, Aqp8, Aqr, Arap1, Arap2, Arc, Arf1, Arf2, Arf4, Arf6, Arfgap1, Arfgap2, Arfgef1, Arfip1, Arfip2, Arglu1, Arhgap1, Arhgap10, Arhgap11a, Arhgap12, Arhgap18, Arhgap19,
Arhgap20, Arhgap21, Arhgap23, Arhgap26, Arhgap27, Arhgap29, Arhgap33, Arhgap35, Arhgap4, Arhgap42, Arhgdig, Arhgef1, Arhgef10l, Arhgef12, Arhgef18, Arhgef19, Arhgef2, Arhgef3, Arhgef33, Arhgef40, Arhgef7, Arid1a, Arid1b, Arid2, Arid3a,
Arid3b, Arid4a, Arid4b, Arid5a, Arid5b, Arih1, Arih2, Ark2n, Arl1, Arl13a, Arl13b, Arl14ep, Arl2, Arl2bp, Arl4a, Arl4d, Arl5a, Arl5b, Arl6, Arl6ip1, Arl6ip5, Arl6ip6, Arl8b, Armc1, Armc2,
Armc5, Armc6, Armc8, Armc9, Armcx1, Armcx5, Armh3, Arpc2, Arpc3, Arpc4, Arpc5, Arpc5l, Arpin, Arpp21, Arr3, Arrb1, Arrb2, Arrdc2, Arrdc3, Arrdc4, Arsa, Arsb, Arsg, Arsk, Art3,
Arvcf, Asah1, Asap1, Asap2, Asb1, Asb15, Asb2, Asb3, Asb6, Asb7, Asb8, Ascc1, Ascc2, Ascc3, Ascl1, Ascl4, Asf1a, Asf1b, Asgr1, Ash2l, Asic5, Asl, Asnsd1, Asph, Asphd1,
Asphd2, Aspm, Aspscr1, Ass1, Aste1, Astl, Asxl2, Asxl3, Atad1, Atad2b, Atad5, Atat1, Ate1, Atf2, Atf3, Atf4, Atf5, Atf6, Atf6b, Atf7, Atf7ip, Atg10, Atg101, Atg12, Atg13,
Atg14, Atg16l1, Atg16l2, Atg2a, Atg2b, Atg3, Atg4b, Atg4c, Atg5, Atg7, Atl1, Atl2, Atl3, Atm, Atmin, Atn1, Atoh1, Atosa, Atp11b, Atp13a3, Atp13a4, Atp1a1, Atp1b1, Atp1b2, Atp2a2,
Atp2b1, Atp2b4, Atp2c1, Atp4a, Atp5f1a, Atp5f1b, Atp5f1c, Atp5f1d, Atp5if1, Atp5mc1, Atp5mc2, Atp5mc3, Atp5me, Atp5mf, Atp5mg, Atp5mj, Atp5pb, Atp5pf, Atp5po, Atp6ap2, Atp6v0a1, Atp6v0a2, Atp6v0b, Atp6v0c, Atp6v0d1,
Atp6v1a, Atp6v1b2, Atp6v1d, Atp6v1e1, Atp6v1e2, Atp6v1f, Atp6v1g1, Atp6v1g2, Atp7b, Atp8a1, Atp8b2, Atp8b4, Atp9b, Atpaf1, Atpaf2, Atpsckmt, Atraid, Atrip, Atrn, Atrnl1, Atrx, Atxn1, Atxn1l, Atxn2, Atxn2l,
Atxn3, Atxn7, Atxn7l1, Atxn7l2, Atxn7l3, Atxn7l3b, AU040320, Aup1, Aurka, Aurkaip1, Auts2, Avl9, Avpi1, AW146154, AW554918, Axin1, Azi2, Azin1, Azin2, B230307C23Rik, B3galnt2, B3galt1, B3galt2, B3galt4, B3galt6,
B3gat1, B3gat3, B3glct, B3gnt5, B4galnt1, B4galt1, B4galt3, B4galt7, B9d1, B9d2, Babam1, Babam2, Bace1, Bach2, Bad, Bag1, Bag5, Bag6, Bahcc1, Baiap2, Bambi, Banf1, Banp, Bap1, Basp1,
Bax, Baz1a, Baz1b, Baz2b, Bbc3, Bbip1, Bbs10, Bbs4, Bbx, BC025920, BC034090, BC049762, BC051142, Bcam, Bcap31, Bcar3, Bccip, Bckdha, Bckdhb, Bcl11a, Bcl2, Bcl2l1, Bcl2l12, Bcl2l13, Bcl6,
Bcl7b, Bcl7c, Bcl9, Bclaf1, Bco2, Bcr, Bcs1l, Bdh2, Bdp1, Bend4, Bend6, Bend7, Best1, Bfar, Bfsp2, Bglap3, Bhlhe22, Bhlhe41, Bicd1, Bicd2, Bicdl1, Bid, Bin3, Birc2, Birc5,
Birc6, Bivm, Blcap, Blm, Bloc1s1, Bloc1s3, Bloc1s5, Bltp1, Bltp3a, Blvrb, Blzf1, Bmf, Bmp1, Bmp2k, Bmp5, Bmp8b, Bmpr1b, Bmpr2, Bms1, Bmx, Bnc2, Bnip1, Bnip3l, Bod1, Bod1l,
Bok, Bola1, Bola2, Boll, Bop1, Bora, Borcs5, Borcs6, Borcs7, Borcs8, Bpgm, Bphl, Bpifb4, Bpnt1, Bpnt2, Brap, Brat1, Brca1, Brd10, Brd2, Brd3, Brd4, Brd8, Brdt, Brf1,
Brf2, Bri3, Bri3bp, Brinp3, Brms1l, Brpf1, Brpf3, Brwd1, Bsdc1, Bsg, Bsn, Bst2, Btaf1, Btbd10, Btbd17, Btbd3, Btbd7, Btbd8, Btbd9, Btd, Btf3, Btf3l4, Btg1, Btg2, Btg3,
Btnl1, Btrc, Bub3, Bud13, Bud31, Bysl, Bzw1, Bzw2, C1qa, C1qbp, C1ql1, C1qtnf1, C1qtnf2, C1rb, C1rl, C2cd2, C2cd3, C2cd5, C8a, C8g, Ca11, Ca14, Ca2, Ca4, Caap1,
Cab39, Cab39l, Cabcoco1, Cabin1, Cabp1, Cabp4, Cabyr, Cacfd1, Cachd1, Cacna1a, Cacna1g, Cacna2d1, Cacnb2, Cacnb4, Cacng2, Cactin, Cacybp, Cadm1, Cadm2, Cadm3, Cadps2, Calcoco1, Calm1, Calm2, Calm3,
Calr, Calr3, Calu, Camk1g, Camk2a, Camk2d, Camk2g, Camk2n1, Camkk1, Camkk2, Camkmt, Camsap1, Camsap2, Camta2, Cand1, Cant1, Cap1, Capn10, Capn2, Capn7, Capns1, Caprin1, Caprin2, Caps2, Capsl,
Capza2, Card11, Carhsp1, Cars1, Casc3, Casd1, Caskin2, Casp1, Casp2, Casp3, Casp8ap2, Casp9, Cast, Casz1, Cat, Catspere2, Cbarp, Cbfa2t2, Cbfa2t3, Cbfb, Cbl, Cblb, Cbll1, Cbln1, Cbln3,
Cbr1, Cbr2, Cbr3, Cbr4, Cbx1, Cbx2, Cbx5, Cbx8, Cby1, Ccar2, Ccbe1, Ccdc107, Ccdc117, Ccdc12, Ccdc124, Ccdc126, Ccdc134, Ccdc138, Ccdc141, Ccdc146, Ccdc15, Ccdc150, Ccdc157, Ccdc162, Ccdc163,
Ccdc167, Ccdc17, Ccdc170, Ccdc171, Ccdc174, Ccdc177, Ccdc186, Ccdc191, Ccdc192, Ccdc196, Ccdc25, Ccdc28a, Ccdc28b, Ccdc32, Ccdc33, Ccdc34, Ccdc40, Ccdc47, Ccdc57, Ccdc59, Ccdc61, Ccdc62, Ccdc63, Ccdc71, Ccdc71l,
Ccdc73, Ccdc74a, Ccdc77, Ccdc83, Ccdc85c, Ccdc88a, Ccdc88c, Ccdc9, Ccdc90b, Ccdc92, Ccdc97, Ccdc9b, Cchcr1, Cckar, Ccl2, Ccl24, Ccl3, Ccm2, Ccn4, Ccna1, Ccna2, Ccnc, Ccnd2, Ccnd3, Ccne1,
Ccng1, Ccng2, Ccni, Ccnjl, Ccnk, Ccnl1, Ccnl2, Ccnt1, Ccnt2, Ccp110, Ccpg1, Ccr10, Ccr5, Ccr6, Cct3, Cct5, Cct7, Cct8, Ccz1, Cd164, Cd1d1, Cd22, Cd244a, Cd248, Cd24a,
Cd28, Cd300lf, Cd320, Cd36, Cd37, Cd47, Cd5, Cd53, Cd55, Cd69, Cd79a, Cd79b, Cd84, Cdadc1, Cdan1, Cdc123, Cdc16, Cdc20, Cdc23, Cdc25a, Cdc25c, Cdc27, Cdc34, Cdc40, Cdc42bpa,
Cdc42bpb, Cdc42ep3, Cdc42se2, Cdc45, Cdc50a, Cdc50b, Cdc5l, Cdc6, Cdc7, Cdca2, Cdca3, Cdca4, Cdca5, Cdca7, Cdca7l, Cdca8, Cdh10, Cdh18, Cdh2, Cdh20, Cdh23, Cdh24, Cdhr1, Cdin1, Cdip1,
Cdipt, Cdiptos, Cdk1, Cdk11b, Cdk12, Cdk13, Cdk16, Cdk17, Cdk19, Cdk20, Cdk2ap1, Cdk5, Cdk5rap1, Cdk5rap2, Cdk6, Cdk7, Cdk8, Cdk9, Cdkl3, Cdkl4, Cdkl5, Cdkn1b, Cdkn2aip, Cdkn2c, Cdkn2d,
Cdnf, Cdon, Cdpf1, Cds1, Cds2, Cdv3, Cdyl, Ceacam9, Cebpg, Cecr2, Celf2, Celf3, Celf4, Celsr2, Celsr3, Cemip2, Cenatac, Cenpb, Cenpc1, Cenpf, Cenpi, Cenpk, Cenpl, Cenpm, Cenpn,
Cenpo, Cenpp, Cenps, Cenpu, Cenpw, Cep104, Cep112, Cep120, Cep126, Cep128, Cep135, Cep152, Cep162, Cep170, Cep19, Cep192, Cep250, Cep290, Cep295, Cep350, Cep41, Cep43, Cep44, Cep55, Cep57,
Cep57l1, Cep63, Cep70, Cep76, Cep78, Cep83, Cep85l, Cep89, Cep95, Cep97, Cerkl, Cers6, Cert1, Ces1c, Ces1h, Ces2g, Cfap119, Cfap126, Cfap184, Cfap20, Cfap210, Cfap251, Cfap298, Cfap300, Cfap44,
Cfap45, Cfap46, Cfap52, Cfap53, Cfap54, Cfap57, Cfap58, Cfap61, Cfap69, Cfap74, Cfap97, Cfl1, Cfp, Cftr, Cga, Cgas, Cggbp1, Cgn, Cgref1, Cgrrf1, Ch25h, Chac2, Chaf1a, Chchd2, Chchd2l2,
Chchd3, Chchd4, Chchd5, Chchd6, Chchd7, Chd1, Chd1l, Chd2, Chd4, Chd6, Chd7, Chd9, Chek1, Chek2, Cherp, Chfr, Chic2, Chid1, Chil5, Chit1, Chka, Chkb, Chmp3, Chmp4b, Chmp5,
Chmp6, Chmp7, Chn1, Chordc1, Chp1, Chpf2, Chpt1, Chrm2, Chrna5, Chrnb1, Chst3, Chtf18, Chtf8, Chtop, Ciao2a, Ciao2b, Ciao3, Ciart, Cib1, Cib4, Cibar1, Cic, Cidea, Ciita, Cilk1,
Cimip5, Cinp, Cip2a, Cipc, Cirbp, Cisd1, Cisd2, Cish, Cit, Cited2, Ciz1, Ckap2, Ckap2l, Ckb, Ckmt1, Cks1b, Cks2, Clasp1, Clasp2, Clasrp, Clca3a2, Clcc1, Clcn2, Clcn3, Clcn5,
Clcn7, Cldn10, Cldn12, Cldn15, Cldn3, Cldn34c1, Cldn4, Cldnd1, Clec12a, Clec18a, Clec2d, Clec2m, Clgn, Clhc1, Clic1, Clic4, Clic5, Clint1, Clip1, Clk1, Clk2, Clk3, Clk4, Cln3, Cln5,
Cln8, Clns1a, Clock, Clp1, Clpb, Clptm1, Clptm1l, Clpx, Clstn3, Clta, Cltc, Clu, Cluh, Clybl, Cmah, Cmc2, Cmpk1, Cmss1, Cmtm6, Cmtr1, Cmtr2, Cnbd2, Cnbp, Cndp2, Cnga4,
Cngb1, Cnih1, Cnih4, Cnksr3, Cnn3, Cnnm2, Cnnm3, Cnnm4, Cnot1, Cnot10, Cnot11, Cnot12, Cnot2, Cnot3, Cnot4, Cnot6, Cnot6l, Cnot7, Cnot8, Cnppd1, Cnpy3, Cnr1, Cnrip1, Cnst, Cntd1,
Cntn1, Cntn2, Cntn4, Cntn6, Cntnap1, Cntnap2, Cntrl, Cntrob, Coa5, Coa6, Coa8, Coasy, Cobl, Cobll1, Cog3, Cog4, Cog5, Cog7, Cog8, Coil, Col11a2, Col15a1, Col1a1, Col23a1, Col27a1,
Col2a1, Col4a1, Col6a4, Col9a3, Colec12, Colgalt1, Commd1, Commd1b, Commd3, Commd4, Commd5, Commd9, Comt, Comtd1, Cop1, Copa, Cope, Copg1, Coprs, Cops2, Cops4, Cops6, Cops7b, Cops8, Cops9,
Copz1, Coq10b, Coq2, Coq4, Coq6, Coq8a, Coq9, Coro1a, Coro2a, Coro2b, Coro7, Cox11, Cox14, Cox15, Cox16, Cox17, Cox18, Cox19, Cox20, Cox4i1, Cox4i2, Cox5a, Cox5b, Cox5b-ps, Cox6b1,
Cox6c, Cox7a2, Cox7a2l, Cox7c, Cox8a, Coxfa4, Cp, Cpap, Cpb2, Cpd, Cpe, Cpeb1, Cpeb2, Cped1, Cplane1, Cplane2, Cplx4, Cpn1, Cpne1, Cpne8, Cpped1, Cpsf2, Cpsf3, Cpsf4, Cpsf4l,
Cpsf6, Cpt1a, Cpt2, Cr1l, Crabp2, Cracd, Cracr2a, Cradd, Cramp1, Crat, Crb1, Crb2, Crbn, Creb1, Creb3l1, Creb3l3, Creb5, Crebl2, Crebrf, Crebzf, Creg1, Creld1, Creld2, Crem, Crhr1,
Cript, Cripto, Crlf2, Crlf3, Crls1, Crmp1, Crocc, Crot, Crp, Crppa, Crtc1, Crtc2, Crx, Crxos, Cry1, Crybg1, Cryz, Cryzl1, Cryzl2, Cs, Cse1l, Csk, Csnk1a1, Csnk1d, Csnk1g1,
Csnk1g2, Csnk1g3, Csnk2a1, Csnk2b, Cspg5, Cspp1, Csrnp2, Csrnp3, Csrp2, Cst3, Cst7, Cstad, Cstdc2, Cstf1, Cstf2t, Cstf3, Ctbp1, Ctbp2, Ctbs, Ctc1, Ctdp1, Ctdsp1, Ctdsp2, Ctdspl, Ctdspl2,
Cth, Ctif, Ctnna3, Ctnnal1, Ctnnb1, Ctnnbip1, Ctnnbl1, Ctnnd1, Ctns, Ctps1, Ctr9, Ctsa, Ctsd, Ctsl, Ctso, Cttnbp2nl, Ctu1, Ctxn3, Cuedc1, Cuedc2, Cul1, Cul3, Cul4b, Cul5, Cul9,
Cutc, Cux1, Cux2, Cwc15, Cwc22, Cwc25, Cwc27, Cwf19l1, Cwf19l2, Cx3cl1, Cxxc1, Cxxc4, Cxxc5, Cyb561a3, Cyb561d1, Cyb561d2, Cyb5a, Cyb5d1, Cyb5d2, Cyb5r1, Cyb5r4, Cyb5rl, Cycs, Cyfip2, Cyhr1,
Cyld, Cyp11a1, Cyp1b1, Cyp2c39, Cyp2j9, Cyp2s1, Cyp39a1, Cyp4b1, Cyp4f13, Cyp51, Cyren, Cyrib, Cysrt1, Cyth1, Cyth2, Cytip, D2hgdh, D3Ertd751e, D430019H16Rik, D430041D05Rik, D5Ertd579e, D630036H23Rik, D630044L22Rik, D930020B18Rik, Daam1,
Dab1, Dab2ip, Dact3, Dad1, Dagla, Dalrd3, Dap, Dap3, Dapk1, Dapk2, Dapk3, Dapp1, Dars1, Dars2, Dazap1, Dazap2, Dbi, Dbnl, Dbp, Dbr1, Dcaf1, Dcaf10, Dcaf11, Dcaf12, Dcaf15,
Dcaf17, Dcaf4, Dcaf6, Dcaf7, Dcaf8, Dcakd, Dcbld2, Dcdc2a, Dclk1, Dclk2, Dclre1a, Dclre1b, Dcp1a, Dcp1b, Dcph1, Dcps, Dct, Dctd, Dctn1, Dctn4, Dctn5, Dctn6, Dctpp1, Dcun1d1, Dcun1d3,
Dcun1d4, Dda1, Ddah2, Ddb2, Ddhd1, Ddhd2, Ddi2, Ddias, Ddit3, Ddit4, Ddo, Ddost, Ddr1, Ddrgk1, Ddt, Ddx1, Ddx17, Ddx18, Ddx19a, Ddx20, Ddx21, Ddx24, Ddx27, Ddx31, Ddx39a,
Ddx39b, Ddx3x, Ddx41, Ddx42, Ddx47, Ddx49, Ddx50, Ddx51, Ddx54, Ddx56, Ddx59, Ddx6, Deaf1, Decr1, Decr2, Dedd, Def8, Defb10, Defb11, Defb15, Defb2, Defb7, Degs1, Dek, Dennd10,
Dennd1a, Dennd1b, Dennd3, Dennd4a, Dennd6a, Dennd6b, Denr, Depdc1a, Deptor, Derl1, Derl2, Derl3, Derpc, Desi1, Desi2, Dexi, Dffa, Dffb, Dgat1, Dgat2, Dgcr8, Dgkd, Dgkk, Dgkz, Dguok,
Dhcr24, Dhcr7, Dhfr, Dhodh, Dhps, Dhrs13, Dhrs3, Dhrs7, Dhrs7b, Dhx15, Dhx16, Dhx29, Dhx30, Dhx32, Dhx33, Dhx34, Dhx35, Dhx38, Dhx8, Dhx9, Diaph1, Diaph2, Diaph3, Dicer1, Dido1,
Dimt1, Dio2, Dio3, Dip2c, Dipk1a, Dipk1c, Dipk2a, Dis3, Dis3l, Dis3l2, Disp2, Disp3, Dixdc1, Dkk3, Dkkl1, Dlat, Dld, Dlg1, Dlg4, Dlgap1, Dlgap2, Dlgap3, Dlgap4, Dll1, Dlst,
Dlx1, Dlx5, Dmap1, Dmd, Dmrt3, Dmrta2, Dmwd, Dmxl1, Dmxl2, Dna2, Dnaaf1, Dnaaf10, Dnaaf19, Dnaaf5, Dnah11, Dnah6, Dnah7a, Dnah9, Dnai1, Dnai2, Dnai4, Dnai7, Dnaja1, Dnaja2, Dnaja3,
Dnajb14, Dnajb4, Dnajb5, Dnajb6, Dnajb9, Dnajc1, Dnajc11, Dnajc12, Dnajc13, Dnajc14, Dnajc15, Dnajc16, Dnajc17, Dnajc19, Dnajc2, Dnajc21, Dnajc24, Dnajc25, Dnajc27, Dnajc3, Dnajc4, Dnajc6, Dnajc7, Dnajc8, Dnajc9,
Dnal4, Dnali1, Dnase2a, Dner, Dnhd1, Dnlz, Dnm1, Dnm1l, Dnm2, Dnm3, Dnmt1, Dnmt3a, Dnmt3l, Dnpep, Dnph1, Dnttip2, Dock1, Dock10, Dock3, Dock4, Dock5, Dock7, Dohh, Dolk, Dolpp1,
Dot1l, Dpagt1, Dpf3, Dph1, Dph3, Dph5, Dph6, Dpm1, Dpp3, Dpp6, Dpp8, Dpp9, Dpy19l1, Dpyd, Dpysl4, Drap1, Draxin, Drc2, Drc3, Drc4, Drc8, Drd1, Drg1, Drg2, Drgx,
Dsel, Dsn1, Dst, Dtl, Dtnb, Dtwd1, Dtwd2, Dtx3, Dtx3l, Dtx4, Dtymk, Dus1l, Dus2, Dus4l, Dusp1, Dusp10, Dusp11, Dusp13, Dusp14, Dusp16, Dusp18, Dusp19, Dusp23, Dusp28, Dusp3,
Dusp4, Dusp5, Dusp6, Dusp7, Dut, Dux, Dvl3, Dxo, Dydc1, Dym, Dync1h1, Dync1i2, Dync1li1, Dync1li2, Dynll1, Dynll2, Dynlrb2, Dynlt1, Dynlt2b, Dynlt5, Dyrk1a, Dyrk1b, Dyrk3, Dyrk4, Dysf,
Dzip1l, Dzip3, E030025P04Rik, E130114P18Rik, E130116L18Rik, E2f3, E2f4, E2f8, E4f1, Eaf1, Eaf2, Eapp, Ears2, Ebag9, Ebf1, Ebna1bp2, Ebpl, Ecd, Ece2, Ech1, Echdc1, Echdc2, Echdc3, Echs1, Eci2,
Ecpas, Ect2, Edaradd, Edc3, Edc4, Edf1, Edn1, Edrf1, Eed, Eef1a1, Eef1a2, Eef1akmt1, Eef1akmt2, Eef1akmt3, Eef1akmt4, Eef1b2, Eef1d, Eef1e1, Eef1g, Eef2, Eef2k, Eefsec, Eeig1, Efcab11, Efcab14,
Efcab7, Efhc1, Efna3, Efna4, Efna5, Efnb1, Efnb2, Efr3a, Eftud2, Egf, Egln1, Egln2, Egr1, Egr2, Egr3, Ehbp1, Ehd1, Ehd3, Ehd4, Ehf, Ehhadh, Eid1, Eid2, Eid2b, Eif1,
Eif1ad, Eif2a, Eif2ak3, Eif2b1, Eif2b2, Eif2b4, Eif2s1, Eif2s2, Eif2s3x, Eif3a, Eif3b, Eif3c, Eif3d, Eif3f, Eif3g, Eif3h, Eif3i, Eif3j1, Eif3k, Eif3m, Eif4a1, Eif4a2, Eif4a3, Eif4b, Eif4e,
Eif4e2, Eif4e3, Eif4ebp2, Eif4enif1, Eif4g1, Eif4g2, Eif4h, Eif5a, Eif5b, Eipr1, Elac1, Elac2, Elapor1, Elapor2, Elavl2, Elavl4, Elf1, Elf2, Elf3, Elfn1, Elk3, Elk4, Ell, Ell3, Elmo1,
Elmo2, Elmod2, Elmod3, Eloa, Elob, Eloc, Elof1, Elovl3, Elovl5, Elovl6, Elp1, Elp2, Elp3, Elp4, Elp6, Emc10, Emc2, Emc4, Emc6, Emc7, Emc8, Emd, Eme1, Emg1, Emid1,
Eml2, Eml4, Eml6, Emp1, Emsy, Emx2, Enc1, Endod1, Endou, Endov, Engase, Enkd1, Enkur, Eno1, Eno4, Enoph1, Enpep, Ensa, Entpd1, Entpd5, Entrep3, Eomes, Ep300, Ep400, Epb41,
Epb41l3, Epb41l4a, Epb41l4b, Epc1, Epc2, Epg5, Epha5, Epha6, Epha7, Ephb2, Ephb3, Ephb6, Ephx4, Epm2a, Epm2aip1, Epn1, Epo, Eprs1, Eps15, Eps15l1, Erbb2, Erbb4, Erbin, Erc1, Ercc2,
Ercc3, Ercc5, Ercc6, Ercc6l, Ercc6l2, Erg28, Ergic1, Ergic2, Ergic3, Erh, Eri1, Eri3, Erlec1, Erlin1, Erlin2, Ermard, Ermardl1, Ermardl2, Ermn, Ermp1, Erp44, Errfi1, Esam, Esco1, Esco2,
Esd, Esf1, Espl1, Espn, Esrra, Esrrg, Esyt1, Esyt2, Etaa1, Etf1, Etfa, Etfb, Etfdh, Etfrf1, Etl4, Ets2, Etv1, Etv3, Etv4, Etv5, Etv6, Eva1c, Evi5, Evi5l, Evl,
Ewsr1, Exd1, Exd2, Exo1, Exo5, Exoc2, Exoc3l, Exoc5, Exoc7, Exog, Exosc2, Exosc3, Exosc4, Exosc5, Exosc7, Exosc8, Exosc9, Exph5, Extl2, Extl3, Eya1, Eya3, Ezh1, Ezh2, Ezr,
F2rl1, F8, F830045P16Rik, Fa2h, Faah, Faap100, Faap20, Faap24, Fabp5, Fads2, Fads3, Faf1, Fahd1, Faim, Faiml, Fam107b, Fam110a, Fam110b, Fam111a, Fam117a, Fam117b, Fam120a, Fam120b, Fam124b, Fam131b,
Fam133b, Fam135a, Fam13c, Fam149a, Fam149b, Fam151b, Fam161a, Fam161b, Fam162a, Fam168a, Fam171a1, Fam178b, Fam180a, Fam181b, Fam193b, Fam204a, Fam20c, Fam216a, Fam217a, Fam219a, Fam219b, Fam220a, Fam221a, Fam222a, Fam222b,
Fam227a, Fam227b, Fam228b, Fam229b, Fam241a, Fam32a, Fam3c, Fam43a, Fam43b, Fam47c, Fam53a, Fam53b, Fam53c, Fam72a, Fam76a, Fam76b, Fam89b, Fam8a1, Fam90a1b, Fam98a, Fam98b, Fam98c, Fancb, Fancc, Fance,
Fancf, Fancg, Fanci, Fancl, Fancm, Fank1, Far1, Farp2, Fars2, Farsa, Farsb, Fasn, Fastk, Fastkd2, Fastkd3, Fat1, Fbf1, Fbln1, Fbrsl1, Fbxl12, Fbxl14, Fbxl15, Fbxl16, Fbxl19, Fbxl3,
Fbxl5, Fbxl7, Fbxo11, Fbxo16, Fbxo21, Fbxo22, Fbxo24, Fbxo25, Fbxo27, Fbxo30, Fbxo31, Fbxo33, Fbxo34, Fbxo36, Fbxo38, Fbxo45, Fbxo46, Fbxo47, Fbxo48, Fbxo5, Fbxo7, Fbxo9, Fbxw11, Fbxw14, Fbxw15,
Fbxw2, Fbxw5, Fbxw7, Fbxw8, Fbxw9, Fcgbp, Fcgr1, Fcho1, Fchsd2, Fcnb, Fcor, Fcrl5, Fdft1, Fdx2, Fdxacb1, Fdxr, Fem1a, Fem1b, Fem1c, Fen1, Fermt2, Ferry3, Fetub, Fezf1, Fezf2,
Fgd4, Fgf1, Fgf10, Fgf15, Fgf18, Fgf20, Fgf3, Fgf9, Fgfr1op2, Fgfr2, Fgfr3, Fgl2, Fgr, Fh1, Fhad1, Fhip1b, Fhip2a, Fhit, Fhl1, Fhl4, Fhod3, Ficd, Fig4, Fignl1, Fip1l1,
Fis1, Fitm2, Fiz1, Fkbp11, Fkbp14, Fkbp1a, Fkbp3, Fkbp4, Fkbp7, Fkbp8, Fkbp9, Fkbpl, Fktn, Flad1, Fli1, Flii, Flot1, Flot2, Flrt3, Flvcr1, Flvcr2, Flywch2, Fmc1, Fmn1, Fmn2,
Fmnl1, Fmnl3, Fmr1, Fn1, Fnbp1, Fnbp1l, Fnbp4, Fndc3a, Fndc3b, Fnip2, Focad, Fos, Fosl2, Foxd1, Foxf1, Foxj3, Foxk1, Foxk2, Foxn2, Foxn3, Foxn4, Foxo3, Foxo4, Foxo6, Foxp1,
Foxp2, Foxp4, Foxred1, Foxred2, Fpgs, Fra10ac1, Fras1, Frat1, Frat2, Frem1, Frg1, Frg2f1, Frmd4a, Frmd4b, Frmd5, Frmpd1, Frrs1, Frs2, Frs3, Fry, Fryl, Frzb, Fscn1, Fst, Fstl3,
Fstl5, Fth1, Ftl1, Fto, Ftsj3, Fubp1, Fuca1, Fuca2, Fundc2, Fus, Fut10, Fut8, Fuz, Fv1, Fxr2, Fxyd2, Fxyd3, Fxyd5, Fxyd6, Fyco1, Fyttd1, Fzd2, Fzd4, Fzd5, Fzd8,
Fzr1, G2e3, G3bp1, G3bp2, G6pc3, Gabarap, Gabarapl2, Gabbr1, Gabpa, Gabpb1, Gabpb2, Gabrd, Gabrp, Gabrr3, Gadd45a, Gadd45b, Gadd45g, Gadl1, Gak, Gale, Galk1, Galk2, Galns, Galnt10, Galnt13,
Galnt17, Galnt3, Galnt4, Galnt7, Galr3, Galt, Gamt, Gan, Ganc, Gap43, Gapdh, Gar1, Garem1, Garin5a, Garnl3, Garre1, Gart, Gas1, Gas2, Gas7, Gask1a, Gata4, Gatad2a, Gatad2b, Gatb,
Gatc, Gatd1, Gba1, Gba2, Gbe1, Gbf1, Gbp11, Gbp4, Gbx1, Gcat, Gcc2, Gcdh, Gcfc2, Gclm, Gcnt2, Gcnt4, Gda, Gdap2, Gde1, Gdf9, Gdi1, Gdpd5, Gdpgp1, Gem, Gemin2,
Gemin5, Gemin7, Gemin8, Gen1, Get1, Get3, Get4, Gfap, Gfm2, Gfus, Gga1, Gga2, Gga3, Ggct, Ggcx, Ggn, Ggnbp1, Ggnbp2, Ggps1, Ggt1, Ggt7, Ghitm, Ghsr, Gid4, Gid8,
Gigyf1, Gigyf2, Gimap5, Gimap6, Gimd1, Gin1, Ginm1, Gins1, Gins3, Gipc1, Gipc2, Git2, Gjb3, Gjb6, Gjc1, Gjd2, Gkap1, Glb1l, Glcci1, Glce, Gle1, Glg1, Gli2, Gli3, Glipr1,
Glipr1l1, Glipr2, Glis2, Glmp, Glo1, Glrx, Glrx2, Glt8d1, Glud1, Glul, Glyatl3, Glyr1, Gm10190, Gm10309, Gm10382, Gm10384, Gm10549, Gm10643, Gm10645, Gm10715, Gm10717, Gm10718, Gm10719, Gm10720, Gm10721,
Gm10722, Gm10778, Gm10800, Gm10941, Gm11042, Gm11146, Gm11168, Gm11175, Gm11627, Gm12258, Gm13274, Gm14137, Gm14325, Gm14401, Gm15217, Gm1527, Gm16223, Gm17019, Gm17304, Gm17349, Gm17535, Gm19684, Gm20390, Gm20403, Gm20422,
Gm20449, Gm20458, Gm20479, Gm20503, Gm20517, Gm20604, Gm20696, Gm20834, Gm20914, Gm21083, Gm21149, Gm21411, Gm21719, Gm21738, Gm21876, Gm21974, Gm21985, Gm21992, Gm266, Gm26938, Gm26965, Gm27021, Gm27029, Gm28036, Gm28043,
Gm28047, Gm28051, Gm28363, Gm28557, Gm28778, Gm29427, Gm29609, Gm2a, Gm3468, Gm3739, Gm37988, Gm42688, Gm42791, Gm42878, Gm42957, Gm43552, Gm4791, Gm4792, Gm49486, Gm5113, Gm525, Gm527, Gm5444, Gm5447, Gm5468,
Gm5475, Gm5617, Gm6034, Gm6408, Gm6658, Gm7008, Gm7361, Gm7954, Gm8104, Gm8206, Gm826, Gm8369, Gm867, Gm9758, Gm9837, Gm9903, Gm9945, Gm9955, Gmeb2, Gmfb, Gmip, Gmnn, Gmppb, Gmpr2, Gmps

Transcription factor: Lhx2 (LIM homeobox protein 2)
